# RPUSD4

Organism: Homo sapiens
Source: miEAA, miRTarBase mature

microRNAs (4):
hsa-miR-151a-3p, hsa-miR-30d-5p, hsa-miR-361-5p, hsa-miR-375-3p
